Organism: Homo sapiens
Source: Harmonizome dataset HMDB Metabolites of Enzymes
Set type: metabolite
Association: protein-metabolite associations by manual literature curation
Measurement: association by literature curation

Genes (51):
- B4GALNT1 (beta-1,4-N-acetyl-galactosaminyltransferase 1)
- PIGN (phosphatidylinositol glycan anchor biosynthesis class N)
- HEXB (hexosaminidase subunit beta)
- GPAA1 (glycosylphosphatidylinositol anchor attachment 1)
- CD1D (CD1d molecule)
- HEXA (hexosaminidase subunit alpha)
- B3GALT5 (beta-1,3-galactosyltransferase 5)
- NEU3 (neuraminidase 3)
- ST3GAL5 (ST3 beta-galactoside alpha-2,3-sialyltransferase 5)
- CD1E (CD1e molecule)
- GM2A (ganglioside GM2 activator)
- PIGO (phosphatidylinositol glycan anchor biosynthesis class O)
- PLEKHA8P1 (pleckstrin homology domain containing A8 pseudogene 1)
- CD1B (CD1b molecule)
- NEU4 (neuraminidase 4)
- CPTP (ceramide-1-phosphate transfer protein)
- PIGL (phosphatidylinositol glycan anchor biosynthesis class L)
- PIGT (phosphatidylinositol glycan anchor biosynthesis class T)
- PIGM (phosphatidylinositol glycan anchor biosynthesis class M)
- CD1C (CD1c molecule)
- PIGG (phosphatidylinositol glycan anchor biosynthesis class G (EMM blood group))
- GLTPD2 (glycolipid transfer protein domain containing 2)
- PIGP (phosphatidylinositol glycan anchor biosynthesis class P)
- PIGU (phosphatidylinositol glycan anchor biosynthesis class U)
- NEU1 (neuraminidase 1)
- PIGA (phosphatidylinositol glycan anchor biosynthesis class A)
- PIGS (phosphatidylinositol glycan anchor biosynthesis class S)
- PIGV (phosphatidylinositol glycan anchor biosynthesis class V)
- PIGY (phosphatidylinositol glycan anchor biosynthesis class Y)
- B3GNT5 (UDP-GlcNAc:betaGal beta-1,3-N-acetylglucosaminyltransferase 5)
- NEU2 (neuraminidase 2)
- PIGC (phosphatidylinositol glycan anchor biosynthesis class C)
- PIGH (phosphatidylinositol glycan anchor biosynthesis class H)
- NPC2 (NPC intracellular cholesterol transporter 2)
- LCT (lactase)
- PIGB (phosphatidylinositol glycan anchor biosynthesis class B)
- GLTP (glycolipid transfer protein)
- LBP (lipopolysaccharide binding protein)
- GLB1 (galactosidase beta 1)
- ST8SIA1 (ST8 alpha-N-acetyl-neuraminide alpha-2,8-sialyltransferase 1)
- PIGW (phosphatidylinositol glycan anchor biosynthesis class W)
- GBGT1 (globoside alpha-1,3-N-acetylgalactosaminyltransferase 1 (FORS blood group))
- PLEKHA8 (pleckstrin homology domain containing A8)
- PIGZ (phosphatidylinositol glycan anchor biosynthesis class Z (Gwada blood group))
- PIGX (phosphatidylinositol glycan anchor biosynthesis class X)
- B3GALT4 (beta-1,3-galactosyltransferase 4)
- PIGK (phosphatidylinositol glycan anchor biosynthesis class K)
- CD1A (CD1a molecule)
- PIGF (phosphatidylinositol glycan anchor biosynthesis class F)
- GBA2 (glucosylceramidase beta 2)
- PIGQ (phosphatidylinositol glycan anchor biosynthesis class Q)

Gene list: Ganglioside GM2 (d18:1/26:1(17Z))
Link: http://www.hmdb.ca/metabolites/HMDB04943
